Organism: Homo sapiens
Source: Harmonizome dataset TargetScan Predicted Conserved microRNA Targets
Set type: microRNA
Association: target gene-microRNA associations predicted using conserved miRNA seed sequences
Measurement: association by computational motif search

Genes (217):
SNRPA1 MYOM1 TM4SF4 ANKRD27 IL20 IGFBP7 SH3BP4 LGALSL PRR27 ESRP2 DENND2C RAB21 COPS7A NR1D2 PARD6A CLPX ZCCHC14 STXBP5L PLS1 ZNF512B NCKAP5 RUNX2 HTR2C KLHL15 CHAMP1
AP2A2 ZNF200 CLUL1 TVP23C KIF2A TVP23B ANKIB1 DNAJC3 MAPK6 RANBP3L DTHD1 BOLL CEP20 DNAJC11 ZNF654 PPP2R5E LNPEP VAPA UBE2D2 L1CAM GABARAP BRWD3 CLDN4 UNC5C EPHA5
TRAF3 METTL4 DSCAM DNAJB7 SMPD3 CAPRIN1 CTNNA2 NIPAL1 RTL3 MCM10 BCCIP KIAA0513 GZF1 LCOR ATF1 PDCD4 TCHP MCF2L NNAT TMEM170B NOL4 LRP1B ETV3 UBE4A NRF1
RIC3 YEATS2 MIER3 ARRDC1-AS1 CEP85L SPAG1 WASL CHRM2 MTM1 CACNA1B MCAM RMND1 PRICKLE2 TSGA10 N4BP2L2 NEGR1 ABRAXAS1 ANKRD7 SLC12A1 C7 BUB3 TRMT9B PGBD5 CCNT2 TENM1
EFNA1 FGF12 SHMT1 BDNF SLC31A1 SOX5 CELSR1 PTPN11 RIMKLA UQCRQ ALKBH5 FOXP2 CRIM1 NECTIN2 TNRC6B SPART RC3H1 HNRNPA2B1 PHOX2B PHACTR2 CLINT1 MPPE1 NRN1 GLCE KLHL23
PHOSPHO2-KLHL23 BTBD7 ARHGAP35 POGZ CNBP MTHFD2L RBL2 STAMBP MGAT3 RALGAPA2 UBE2B MARCKS MNT ILRUN ENAH SPRED2 TCF12 RIC8B PDSS2 GK EIF2AK4 ZEB2 KIAA1671 SEPTIN3 DCC
PDIK1L NFAT5 KLHDC10 SMAD7 NHLH1 ZFP30 RAB2A PARM1 SLC6A20 CPEB2 EIF4E DNAJA2 PANK1 ZFAND5 CCDC6 RASAL2 MXD1 NAA50 MAF ACVR1C OTP MR1 MOB1B DSEL RBM14
ATG7 KIAA1549L SETD6 ERF STIMATE CSRNP3 DCUN1D5 PARD3B PYROXD1 TNPO2 RHPN2 RAB3GAP2 ATP8A1 LPP TGFBR3 SLC1A2 SLAIN2 RAP1B CELF2 SHE PGR RPA1 MEX3A MED29 ANKRD12
TGFB2 CUX1 PALM2AKAP2 GIGYF2 PHIP USP13 NIPA1 SH3TC2 ATP1B4 CCDC141 SESTD1 RLIM SRGAP1 AAK1 THAP2 HIF1AN LNPK

Gene set: hsa-miR-3674
Link: http://www.targetscan.org/cgi-bin/targetscan/vert_70/targetscan.cgi?mirg=hsa-miR-3674
